GO term: imidazoleglycerol-phosphate dehydratase activity
Species: Candida albicans SC5314
Database: Gene Ontology annotations
Description: Catalysis of the reaction: D-erythro-1-(imidazol-4-yl)glycerol 3-phosphate = 3-(imidazol-4-yl)-2-oxopropyl phosphate + H2O.
Identifier: GO:0004424
Synonyms: imidazoleglycerol phosphate dehydratase activity
Parent terms: is a hydro-lyase activity
Aspect: molecular function
Evidence codes: IBA biological aspect of ancestor; IGI genetic interaction

Genes annotated directly (1):
- HIS3 (imidazoleglycerol-phosphate dehydratase): enables, IGI with SGD:S000005728 PMID:3900642; IBA
